microRNA set: Intraflagellar transport
Species: Homo sapiens
Database: miEAA, miRPathDB Reactome mature

microRNAs (1):
hsa-miR-23b-3p
